Simvastatin Action Pathway
Rattus norvegicus, PathWhiz, Enrichment Map gene sets

Identifier: PW000127
Note: members projected from human orthologs

Genes (19):
- Acat2 (acetyl-CoA acetyltransferase 2)
- Sc5d (sterol-C5-desaturase)
- Msmo1 (methylsterol monooxygenase 1)
- Lss (lanosterol synthase)
- Fdps (farnesyl diphosphate synthase)
- Fdft1 (farnesyl diphosphate farnesyl transferase 1)
- Sqle (squalene epoxidase)
- Ggps1 (geranylgeranyl diphosphate synthase 1)
- Soat1 (sterol O-acyltransferase 1)
- Mvd (mevalonate diphosphate decarboxylase)
- Tm7sf2 (transmembrane 7 superfamily member 2)
- Dhcr24 (24-dehydrocholesterol reductase)
- Idi1 (isopentenyl-diphosphate delta isomerase 1)
- Lipa (lipase A, lysosomal acid type)
- Cyp51 (cytochrome P450, family 51)
- Pmvk (phosphomevalonate kinase)
- Ebp (EBP, cholestenol delta-isomerase)
- Hmgcr (3-hydroxy-3-methylglutaryl-CoA reductase)
- Hsd17b7 (hydroxysteroid (17-beta) dehydrogenase 7)
